Relations of Homo sapiens SYN3 in curated interaction databases, through Pathway Commons

SYN3 interacts with C9orf72 (BioGRID) [PMID 32296183]; CFAP418 (IntAct) [PMID 36233334]; DUSP2 (BioGRID) [PMID 33961781]; GPM6A (BioGRID) [PMID 33961781]; HNF1A (BIND) [PMID 14988562]; HNF4A (BIND) [PMID 14988562]; MORF4L1 (BioGRID) [PMID 32296183]; MORF4L2 (BioGRID) [PMID 32296183]; NOS1AP (BioGRID/HPRD) [PMID 11867766]; PIAS2 (BioGRID) [PMID 32296183]; SYN1 (HPRD) [PMID 10358015]; SYN2 (BioGRID/HPRD) [PMID 10358015, 33961781]; VCP (BioGRID) [PMID 29599191]; ZNF248 (BioGRID) [PMID 33961781].